ornithine decarboxylase activity
Macaca mulatta, Gene Ontology annotations

Catalysis of the reaction: L-ornithine + H+ = CO2 + putrescine.

Identifier: GO:0004586
Parent terms: is a carboxy-lyase activity
Aspect: molecular function
Evidence codes: IBA biological aspect of ancestor; IEA electronic annotation

Genes annotated directly (3):
- A0A5F8AC01: enables, IBA; IEA
- AZIN1 (antizyme inhibitor 1): enables, IBA
- ODC1 (ornithine decarboxylase 1): enables, IEA; IBA

Shown not to apply (2):
- AZIN2 (antizyme inhibitor 2): enables, IBA
- LOC705256 (antizyme inhibitor 2-like): enables, IBA
